GO term: embryonic digestive tract development
Species: Sus scrofa
Database: Gene Ontology annotations
Description: The process whose specific outcome is the progression of the gut over time, from its formation to the mature structure during embryonic development. The gut is the region of the digestive tract extending from the beginning of the intestines to the anus.
Identifier: GO:0048566
Parent terms: is a digestive tract development; is a embryonic organ development
Child terms with annotated genes: embryonic digestive tract morphogenesis (7); embryonic ectodermal digestive tract development (1)
Aspect: biological process
Evidence codes: IEA electronic annotation; ISS sequence or structural similarity

Genes annotated directly (1):
- TGFB2 (transforming growth factor beta 2): involved in, ISS

Genes annotated directly: involved in, IEA (6):
CXCL8, PKDCC, RARB, RARRES2, STRA6, TNF

Further genes annotated to more specific terms (7):
- FOXF1 (forkhead box F1)
- ID2 (inhibitor of DNA binding 2)
- NIPBL (NIPBL cohesin loading factor)
- PDGFRA (platelet derived growth factor receptor alpha)
- SIX2 (SIX homeobox 2)
- SOX11 (SRY-box transcription factor 11)
- TCF21 (transcription factor 21)
